amino acid binding
Candida dubliniensis CD36, Gene Ontology annotations

Binding to an amino acid, organic acids containing one or more amino substituents.

Identifier: GO:0016597
Parent terms: is a binding
Aspect: molecular function
Evidence codes: IEA electronic annotation

Genes annotated directly (2):
- ARG3 (ornithine carbamoyltransferase): enables, IEA
- URA2 (bifunctional carbamoylphosphate synthetase/aspartate transcarbamylase): enables, IEA
